Organism: Candida albicans SC5314
Source: Gene Ontology annotations
Aspect: biological process
Evidence codes: IEA electronic annotation

Genes annotated directly (2):
- CDC5 (polo kinase): acts upstream of or within, IEA
- CDC14 (phosphoprotein phosphatase): acts upstream of or within, IEA

Further genes annotated to more specific terms (8):
CDC15, CDC24, CMP1, DBF2, MOB1, RGD1, RHO1, TEM1

GO term: positive regulation of mitotic cytokinesis
Any process that activates or increases the frequency, rate or extent of mitotic cytokinesis.
Identifier: GO:1903490
Synonyms: positive regulation of cytokinesis after mitosis; up regulation of cytokinesis after mitosis; up regulation of mitotic cytokinesis; up-regulation of cytokinesis after mitosis; up-regulation of mitotic cytokinesis; upregulation of cytokinesis after mitosis
Parent terms: is a positive regulation of cytokinesis; is a regulation of mitotic cytokinesis
Regulates: positively regulates mitotic cytokinesis
Child terms with annotated genes: positive regulation of mitotic cytokinetic process (9)
